# TMEM68

Organism: Homo sapiens
Source: miEAA, NPInter precursor

microRNAs (3):
hsa-mir-181d hsa-mir-216b hsa-mir-32
